GO term: negative regulation of phospholipid biosynthetic process
Species: Saccharomyces cerevisiae S288C
Database: Gene Ontology annotations
Description: Any process that stops, prevents, or reduces the frequency, rate or extent of the chemical reactions and pathways resulting in the formation of phospholipids.
Identifier: GO:0071072
Synonyms: down regulation of phospholipid biosynthetic process; down-regulation of phospholipid biosynthetic process; downregulation of phospholipid biosynthetic process; negative regulation of phospholipid anabolism; negative regulation of phospholipid biosynthesis; negative regulation of phospholipid formation
Parent terms: is a negative regulation of lipid biosynthetic process; is a regulation of phospholipid biosynthetic process; is a negative regulation of phospholipid metabolic process
Regulates: negatively regulates phospholipid biosynthetic process
Child terms with annotated genes: negative regulation of phosphatidylinositol biosynthetic process (1); negative regulation of phosphatidylserine biosynthetic process (1); negative regulation of phosphatidylglycerol biosynthetic process (3); negative regulation of 1-phosphatidyl-1D-myo-inositol 4,5-bisphosphate biosynthetic process (1); negative regulation of phosphatidylcholine biosynthetic process (3)
Aspect: biological process
Evidence codes: IDA direct assay; IGI genetic interaction

Genes annotated directly (3):
- NEM1 (Nem1-Spo7 phosphatase catalytic subunit NEM1): involved in, IGI with SPO7 PMID:15889145
- OPI1 (transcriptional regulator OPI1): involved in, IDA (part of cellular response to phosphate starvation) PMID:27743455
- SPO7 (Nem1-Spo7 phosphatase regulatory subunit SPO7): involved in, IGI with NEM1 PMID:15889145

Further genes annotated to more specific terms (7):
- CSR1 (Csr1p)
- DEP1 (Rpd3L histone deacetylase complex subunit DEP1)
- GTS1 (Gts1p)
- OPY1 (Opy1p)
- PDR17 (phosphatidylinositol transporter)
- SEC14 (phosphatidylinositol/phosphatidylcholine transfer protein SEC14)
- UPS2 (Ups2p)
